Set: histone pre-mrna 3'end processing complex
Species: Homo sapiens
Database: Harmonizome dataset COMPARTMENTS Curated Protein Localization Evidence Scores
Description: A ribonucleoprotein that binds to specific sites in, and is required for cleavage of, the 3'-end of histone pre-mRNAs. The complex contains the U7 snRNP and additional proteins, including the stem-loop binding protein (SLBP) and the exonuclease 3'hExo/Eri-1. (Gene Ontology, GO_0071204)
Set type: cellular component
Association: protein-cellular component associations by integrating evidence from manual literature curation
Measurement: association by literature curation

Genes (7):
SYNCRIP, YBX1, SLBP, ERI1, LSM11, SNRPN, SNRPB
